# N-glycan processing

Organism: Candida dubliniensis CD36
Source: Gene Ontology annotations
Aspect: biological process
Evidence codes: IEA electronic annotation

The conversion of N-linked glycan (N = nitrogen) structures from the initially transferred oligosaccharide to a mature form, by the actions of glycosidases and glycosyltransferases. The early processing steps are conserved and play roles in glycoprotein folding and trafficking.

Genes annotated directly (1):
- CWH41 (Cwh41p): acts upstream of or within, IEA

Identifier: GO:0006491
Synonyms: N-linked glycoprotein maturation
Parent terms: is a glycoprotein biosynthetic process; part of protein N-linked glycosylation
